somatic cell of testis
Drosophila melanogaster, FlyBase phenotype annotations (phenotypic class, or the anatomical structure affected)

A(n) somatic cell that is part of a(n) testis.

Identifier: FBbt:00006031
Parent terms: is a male-specific anatomical entity; is a somatic cell; part of testis
Child terms with annotated genes: testis sheath muscle cell (3); hub cell (20); cyst cell of testis (17); cyst progenitor cell (24); testis sheath epithelial cell (2)

Genes whose perturbation gives this phenotype (3):
- chinmo (Chronologically inappropriate morphogenesis): chinmo<ST> (adult stage, progressive) PMID:25453558
- CycE (Cyclin E): CycE<AR95> (somatic clone) PMID:35545055
- Rbf (Retinoblastoma-family protein): Rbf<14> (somatic clone) PMID:35545055

Further genes annotated to more specific terms (56):
- beta-Spec (beta Spectrin)
- bmm (brummer)
- Tsc1 (Tsc1)
- Ser (Serrate)
- Mgtor (Megator)
- eIF3d1 (eukaryotic translation initiation factor 3 subunit d1)
- CadN (Cadherin-N)
- shg (shotgun)
- Lasp (lasp)
- bam (bag of marbles)
- east (enhanced adult sensory threshold)
- Pc (Polycomb)
- N (Notch)
- eIF4A (eukaryotic translation initiation factor 4A)
- mth (methuselah)
- Nup154 (Nucleoporin 154kD)
- Nemp (Nuclear envelope integral membrane protein)
- eIF4E1 (eukaryotic translation initiation factor 4E1)
- Rtel1 (Regulator of telomere elongation helicase 1)
- w (white)
- rux (roughex)
- gig (gigas)
- hop (hopscotch)
- drpr (draper)
- Nop60B (Nucleolar protein at 60B)
- Stat92E (Signal-transducer and activator of transcription protein at 92E)
- CycB (Cyclin B)
- zip (zipper)
- fru (fruitless)
- Strip (Striatin interacting protein)
- msi (musashi)
- Rok (Rho kinase)
- Sxl (Sex lethal)
- sqh (spaghetti squash)
- Ras85D (Ras oncogene at 85D)
- E(Pc) (Enhancer of Polycomb)
- Apc2 (Adenomatous polyposis coli 2)
- zfh1 (Zn finger homeodomain 1)
- mys (myospheroid)
- Wnt2 (Wnt oncogene analog 2)
- shv (shriveled)
- Socs36E (Suppressor of cytokine signaling at 36E)
- fog (folded gastrulation)
- ord (orientation disruptor)
- Apc (APC-like)
- chic (chickadee)
- dpp (decapentaplegic)
- Fs (Follistatin)
- Cdk1 (Cyclin-dependent kinase 1)
- Delta (delta)
- jus (julius seizure)
- dia (diaphanous)
- CtBP (C-terminal Binding Protein)
- His2Av (Histone H2A variant)
- esg (escargot)
- Pten (Phosphatase and tensin homolog)
